Organism: Homo sapiens
Source: miEAA, miRTarBase mature

microRNAs (32):
hsa-let-7a-5p, hsa-let-7b-5p, hsa-let-7c-5p, hsa-let-7d-5p, hsa-let-7e-5p, hsa-let-7f-5p, hsa-let-7g-5p, hsa-let-7i-5p, hsa-miR-129-5p, hsa-miR-1304-3p, hsa-miR-149-5p, hsa-miR-1976, hsa-miR-202-3p, hsa-miR-3667-3p, hsa-miR-4268, hsa-miR-4279, hsa-miR-4284, hsa-miR-4448, hsa-miR-4458, hsa-miR-4500, hsa-miR-4722-3p, hsa-miR-5586-5p, hsa-miR-5692a, hsa-miR-610, hsa-miR-6513-3p,
hsa-miR-6727-3p, hsa-miR-6747-3p, hsa-miR-6772-3p, hsa-miR-6778-3p, hsa-miR-6890-3p, hsa-miR-8062, hsa-miR-98-5p

microRNA set: PLEKHO1
